Gene set: lytic vacuole (GO:0000323)
Species: Caenorhabditis elegans
Database: WormEnrichr library Coexpression Predicted GO Cellular Component 2018
Set type: genes predicted for the term from their co-expression with genes already linked to it

Genes (199):
mxl-3, sma-10, nep-22, tsp-1, fshr-1, lin-18, maoc-1, C26B9.5, jun-1, cpr-9, pcp-2, bgal-2, Y16B4A.2, exc-15, ldp-1, sulp-8, bcat-1, C26C6.9, cpz-1, fard-1, tag-244, lec-8, aagr-2, glc-1, tag-10,
lipl-1, lec-5, prx-13, dhp-1, vha-16, fut-1, C18H7.11, fat-6, pgm-2, saeg-1, nhr-8, ets-9, adah-1, F35F10.1, rhr-1, ets-4, sma-5, C34H4.2, nhr-80, glna-2, Y38F2AR.12, D2092.4, got-1.2, pck-2, cln-3.1,
asp-3, T19D12.4, haf-4, itr-1, trak-1, Y51A2D.13, haf-9, pgp-9, F09G2.1, npr-28, best-5, T20B3.1, vem-1, cpr-6, tsp-2, kmo-1, F56F10.1, C15B12.1, hpd-1, clh-1, asm-3, asg-2, ctsa-3.1, cpl-1, elo-6,
aman-3, H20E11.1, eppl-1, ifb-2, ges-1, pho-1, pcp-3, asp-4, acox-1.5, klf-1, Y12A6A.1, elo-2, pqn-24, R102.4, dhs-3, argn-1, alh-8, dhs-28, ctsa-2, gstk-1, nstp-2, cpz-2, acl-7, H20E11.3, C18B2.5,
hpo-8, ncr-1, gpd-2, lys-1, hpo-6, dgat-2, best-14, hmit-1.1, ZK1290.5, egl-44, K08D8.6, F53C11.1, elo-5, pqm-1, Y51B9A.9, cpr-3, ctl-2, Y40H7A.10, amt-4, acox-1.4, dcar-1, tba-7, kgb-2, vha-6, Y32F6B.1,
C53B4.3, nuc-1, gsnl-1, sir-2.2, dod-19, cpr-1, R07E3.1, mdh-1, mans-2, C29F3.7, hacl-1, C18B2.4, tpi-1, pcp-4, tba-4, asm-2, R11F4.1, nep-17, F11F1.1, sgk-1, gcst-1, vha-4, pmt-1, best-21, fce-1,
psd-1, vha-11, F35E12.10, sulp-7, F54E2.1, gst-42, F25E2.3, Y70G10A.3, cld-9, gta-1, F32H5.1, hizr-1, cpr-4, gad-3, ech-7, irg-8, D2030.2, tre-3, pacs-1, K02D10.1, sulp-2, hmit-1.3, aagr-1, F35E12.6, tmem-135,
R09F10.1, daf-22, bar-1, lon-1, C34H4.1, gldc-1, anmt-3, csq-1, ctl-1, tsp-10, nlt-1, smp-2, best-7, F58A6.1, elo-1, gas-1, C14C11.4, smd-1, acox-1.6, C04E12.4, lec-4, gpd-3, B0252.1, Y105C5A.24
